# Kinome_1202

Organism: Homo sapiens
Source: Probes & Drugs

Targets (101):
- ABL1 (ABL proto-oncogene 1, non-receptor tyrosine kinase): biochemical pActivity 6.7
- AKT3 (AKT serine/threonine kinase 3): biochemical pActivity 5.1
- ALK (ALK receptor tyrosine kinase): biochemical pActivity 6.7
- AURKA (aurora kinase A): biochemical pActivity 7.6
- AURKB (aurora kinase B): biochemical pActivity 7.7
- AXL (AXL receptor tyrosine kinase): biochemical pActivity 7.9
- BLK (BLK proto-oncogene, Src family tyrosine kinase): biochemical pActivity 7.1
- BRSK1 (BR serine/threonine kinase 1): biochemical pActivity 5.2
- BTK (Bruton tyrosine kinase): biochemical pActivity 6.8
- CAMK2D (calcium/calmodulin dependent protein kinase II delta): biochemical pActivity 5.6
- CAMK2G (calcium/calmodulin dependent protein kinase II gamma): biochemical pActivity 6.0
- CDC7 (cell division cycle 7): biochemical pActivity 6.2
- CDK1 (cyclin dependent kinase 1): biochemical pActivity 6.1
- CDK2 (cyclin dependent kinase 2): biochemical pActivity 6.7
- CDK5 (cyclin dependent kinase 5): biochemical pActivity 6.4
- CHEK1 (checkpoint kinase 1): biochemical pActivity 5.2
- CHEK2 (checkpoint kinase 2): biochemical pActivity 7.0
- CLK2 (CDC like kinase 2): biochemical pActivity 6.4
- CLK4 (CDC like kinase 4): biochemical pActivity 6.6
- CSF1R (colony stimulating factor 1 receptor): biochemical pActivity 6.5
- CSNK1G1 (casein kinase 1 gamma 1): biochemical pActivity 5.5
- CSNK1G2 (casein kinase 1 gamma 2): biochemical pActivity 5.7
- CSNK2A1 (casein kinase 2 alpha 1): biochemical pActivity 6.2
- DAPK3 (death associated protein kinase 3): biochemical pActivity 6.5
- DCLK1 (doublecortin like kinase 1): biochemical pActivity 5.2
- DYRK1A (dual specificity tyrosine phosphorylation regulated kinase 1A): biochemical pActivity 5.7
- EGFR (epidermal growth factor receptor): biochemical pActivity 6.4
- EPHA2 (EPH receptor A2): biochemical pActivity 5.9
- ERBB2 (erb-b2 receptor tyrosine kinase 2): biochemical pActivity 6.1
- ERBB4 (erb-b2 receptor tyrosine kinase 4): biochemical pActivity 6.9
- FER (FER tyrosine kinase): biochemical pActivity 6.0
- FGFR1 (fibroblast growth factor receptor 1): biochemical pActivity 6.7
- FGFR3 (fibroblast growth factor receptor 3): biochemical pActivity 6.8
- FLT1 (fms related receptor tyrosine kinase 1): biochemical pActivity 7.1
- FLT3 (fms related receptor tyrosine kinase 3): biochemical pActivity 7.8
- FLT4 (fms related receptor tyrosine kinase 4): biochemical pActivity 7.4
- FRK (fyn related Src family tyrosine kinase): biochemical pActivity 7.1
- FYN (FYN proto-oncogene, Src family tyrosine kinase): biochemical pActivity 7.2
- GSK3A (glycogen synthase kinase 3 alpha): biochemical pActivity 6.0
- GSK3B (glycogen synthase kinase 3 beta): biochemical pActivity 5.7
- HIPK2 (homeodomain interacting protein kinase 2): biochemical pActivity 5.7
- HIPK4 (homeodomain interacting protein kinase 4): biochemical pActivity 6.0
- IGF1R (insulin like growth factor 1 receptor): biochemical pActivity 5.9
- INSR (insulin receptor): biochemical pActivity 6.7
- IRAK1 (interleukin 1 receptor associated kinase 1): biochemical pActivity 6.5
- IRAK4 (interleukin 1 receptor associated kinase 4): biochemical pActivity 6.1
- ITK (IL2 inducible T cell kinase): biochemical pActivity 7.4
- JAK2 (Janus kinase 2): biochemical pActivity 8.4
- JAK3 (Janus kinase 3): biochemical pActivity 6.9
- KDR (kinase insert domain receptor): biochemical pActivity 7.0
- LCK (LCK proto-oncogene, Src family tyrosine kinase): biochemical pActivity 6.3
- LYN (LYN proto-oncogene, Src family tyrosine kinase): biochemical pActivity 7.0
- MAP3K20 (mitogen-activated protein kinase kinase kinase 20): biochemical pActivity 6.0
- MAP4K2 (mitogen-activated protein kinase kinase kinase kinase 2): biochemical pActivity 6.4
- MAP4K4 (mitogen-activated protein kinase kinase kinase kinase 4): biochemical pActivity 6.2
- MAP4K5 (mitogen-activated protein kinase kinase kinase kinase 5): biochemical pActivity 5.7
- MAPK1 (mitogen-activated protein kinase 1): biochemical pActivity 5.8
- MAPK12 (mitogen-activated protein kinase 12): biochemical pActivity 5.5
- MAPK8 (mitogen-activated protein kinase 8): biochemical pActivity 6.5
- MAPK9 (mitogen-activated protein kinase 9): biochemical pActivity 6.9
- MARK2 (microtubule affinity regulating kinase 2): biochemical pActivity 5.7
- MARK3 (microtubule affinity regulating kinase 3): biochemical pActivity 6.2
- MATK (megakaryocyte-associated tyrosine kinase): biochemical pActivity 6.8
- MELK (maternal embryonic leucine zipper kinase): biochemical pActivity 5.9
- MET (MET proto-oncogene, receptor tyrosine kinase): biochemical pActivity 5.7
- MINK1 (misshapen like kinase 1): biochemical pActivity 5.6
- MKNK2 (MAPK interacting serine/threonine kinase 2): biochemical pActivity 6.0
- NEK2 (NIMA related kinase 2): biochemical pActivity 5.2
- NEK4 (NIMA related kinase 4): biochemical pActivity 6.6
- NTRK1 (neurotrophic receptor tyrosine kinase 1): biochemical pActivity 6.9
- NTRK2 (neurotrophic receptor tyrosine kinase 2): biochemical pActivity 7.0
- PAK4 (p21 (RAC1) activated kinase 4): biochemical pActivity 6.2
- PDPK1 (3-phosphoinositide dependent protein kinase 1): biochemical pActivity 6.0
- PKN2 (protein kinase N2): biochemical pActivity 5.6
- PLK4 (polo like kinase 4): biochemical pActivity 6.9
- PRKAA1 (protein kinase AMP-activated catalytic subunit alpha 1): biochemical pActivity 6.1
- PRKACA (protein kinase cAMP-activated catalytic subunit alpha): biochemical pActivity 6.3
- PRKCD (protein kinase C delta): biochemical pActivity 5.1
- PRKCG (protein kinase C gamma): biochemical pActivity 5.9
- PRKD2 (protein kinase D2): biochemical pActivity 6.2
- PTK2 (protein tyrosine kinase 2): biochemical pActivity 6.3
- PTK2B (protein tyrosine kinase 2 beta): biochemical pActivity 7.0
- RET (ret proto-oncogene): biochemical pActivity 7.1
- ROCK1 (Rho associated coiled-coil containing protein kinase 1): biochemical pActivity 6.3
- ROCK2 (Rho associated coiled-coil containing protein kinase 2): biochemical pActivity 6.8
- ROS1 (ROS proto-oncogene 1, receptor tyrosine kinase): biochemical pActivity 7.5
- RPS6KA3 (ribosomal protein S6 kinase A3): biochemical pActivity 6.4
- RPS6KB1 (ribosomal protein S6 kinase B1): biochemical pActivity 5.8
- SGK2 (serum/glucocorticoid regulated kinase 2): biochemical pActivity 5.2
- SLK (STE20 like kinase): biochemical pActivity 6.7
- SRC (SRC proto-oncogene, non-receptor tyrosine kinase): biochemical pActivity 6.6
- SRMS (src-related kinase lacking C-terminal regulatory tyrosine and N-terminal myristylation sites): biochemical pActivity 6.0
- SRPK1 (SRSF protein kinase 1): biochemical pActivity 5.1
- STK17A (serine/threonine kinase 17a): biochemical pActivity 5.9
- STK3 (serine/threonine kinase 3): biochemical pActivity 5.7
- SYK (spleen associated tyrosine kinase): biochemical pActivity 6.5
- TAOK1 (TAO kinase 1): biochemical pActivity 6.8
- TSSK1B (testis specific serine kinase 1B): biochemical pActivity 5.9
- TSSK2 (testis specific serine kinase 2): biochemical pActivity 5.8
- TYK2 (tyrosine kinase 2): biochemical pActivity 7.6
- WEE1 (WEE1 G2 checkpoint kinase): biochemical pActivity 6.9
